Organism: Mus musculus
Source: Gene Ontology annotations
Aspect: biological process
Evidence codes: IMP mutant phenotype

Genes annotated directly (1):
- Gal3st1 (galactose-3-O-sulfotransferase 1): involved in, IMP PMID:9030544

Further genes annotated to more specific terms (7):
B3galt2, Fa2h, Psap, Galc, B4galt3, B3galt1, Ugt8a

GO term: galactosylceramide metabolic process
The chemical reactions and pathways involving galactosylceramides, any compound formed by the replacement of the glycosidic hydroxyl group of a cyclic form of galactose by a ceramide group.
Identifier: GO:0006681
Synonyms: galactosylceramide metabolism
Parent terms: is a glycosylceramide metabolic process; is a galactolipid metabolic process
Child terms with annotated genes: galactosylceramide biosynthetic process (6); galactosylceramide catabolic process (2)
